Organism: Xenopus tropicalis
Source: Gene Ontology annotations
Aspect: molecular function
Evidence codes: IEA electronic annotation

Genes annotated directly (1):
- fasn (fatty acid synthase): enables, IEA

GO term: (3R)-hydroxyacyl-[acyl-carrier-protein] dehydratase activity
Catalysis of the reaction: a (3R)-hydroxyacyl-[acyl-carrier-protein] = a (2E)-enoyl-[acyl-carrier-protein] + H2O.
Identifier: GO:0019171
Synonyms: 3-hydroxyacyl-[acyl-carrier protein] dehydratase activity; 3-hydroxyacyl-ACP dehydratase activity
Parent terms: is a hydro-lyase activity
